# Irregular proximal tibial epiphyses

Organism: Homo sapiens
Source: Human Phenotype Ontology gene annotations

Anomaly of the contour of the proximal epiphysis of the tibia such that its normally smooth appearance is irregular.

Genes with this phenotype in their diseases (1):
- COL11A1 (collagen type XI alpha 1 chain): Marshall syndrome (OMIM:154780)

Identifier: HP:0006456
Synonyms: Irregular innermost shankbone end part; Irregular innermost shinbone end part
Parent terms: is a Irregular epiphyses; is a Abnormality of the proximal tibial epiphysis
